GO term: dGTPase activity
Species: Escherichia coli K-12
Database: Gene Ontology annotations
Description: Catalysis of the reaction: dGTP + H2O = 2'-deoxyguanosine + 2 H+ + triphosphate.
Identifier: GO:0008832
Synonyms: deoxyguanosinetriphosphate triphosphohydrolase activity
Parent terms: is a triphosphoric monoester hydrolase activity
Aspect: molecular function
Evidence codes: IBA biological aspect of ancestor; IDA direct assay; IEA electronic annotation

Genes annotated directly (1):
- dgt (dGTP triphosphohydrolase): enables, IDA PMID:13563461; IDA PMID:2826481; IDA PMID:2833745; IEA; 1 more
